epoxygenase P450 pathway
Macaca mulatta, Gene Ontology annotations

The chemical reactions and pathways by which arachidonic acid is converted to other compounds including epoxyeicosatrienoic acids and dihydroxyeicosatrienoic acids.

Identifier: GO:0019373
Parent terms: is a arachidonate metabolic process
Aspect: biological process
Evidence codes: IBA biological aspect of ancestor; IEA electronic annotation; ISS sequence or structural similarity

Genes annotated directly (3):
- CYP2C18 (cytochrome P450 family 2 subfamily C member 18): involved in, IEA; IBA
- CYP4F11 (cytochrome P450 family 4 subfamily F member 11): involved in, ISS
- CYP2J2 (cytochrome P450 family 2 subfamily J member 2): involved in, IEA

Genes annotated directly: involved in, IBA (15):
CYP2C8 CYP2C19 A0A5F7ZNA4 CYP2A24 F6Z1B3 CYP2B6 LOC114675607 CYP2S1 CYP2G2 LOC678688 CYP2C76 CYP2A29 A0A5F7ZH34 CYP2E1 CYP2A23
